Gene set: HP_HIP_DISLOCATION
Species: Homo sapiens
Database: MSigDB 2026.2.Hs, Human Phenotype Ontology
Description: Hip dislocation. Displacement of the femur from its normal location in the hip joint. [https://orcid.org/0000-0002-0736-9199]
Exact source: HP:0002827

Members (268):
AARS1, ABCC9, ACTA1, AEBP1, AFF3, AHDC1, AKT1, ALDH18A1, ALDH3A2, ALG9, APC, ARNT2, ATAD1, ATP6V0A2, ATP6V1A, ATP6V1E1, ATP7A, ATR, B3GALT6, B3GAT3, BICD2, BRCA1, BRCA2, BRD4, BRIP1,
C12orf57, CCDC47, CCDC8, CD96, CDON, CEP85L, CFL2, CHRM3, CHRNG, CHST3, CLCN3, CLTCL1, COL12A1, COL1A1, COL1A2, COL25A1, COL27A1, COL2A1, COL3A1, COL5A1, COL5A2, COL6A1, COL6A2, COL6A3, COLEC10,
COLEC11, COX8A, CPLX1, CRIPTO, CRNKL1, CTBP1, CUL7, DHCR7, DHODH, DISP1, DLL1, DNAJC21, DONSON, DPYSL5, DST, DSTYK, DVL1, DVL3, EBF3, EBP, ECEL1, EFEMP2, EIF2AK3, EIF4A3, ELN,
ERCC1, ERCC4, ERGIC1, ERI1, EXOC6B, EXOSC3, EYA1, FAAP100, FANCA, FANCB, FANCC, FANCD2, FANCE, FANCF, FANCG, FANCI, FANCL, FANCM, FBLN1, FBLN5, FBXO22, FGF8, FGFR1, FGFRL1, FHL1,
FIG4, FKRP, FLI1, FLNA, FLNB, FOXH1, FUT8, FZD2, GAS1, GDF5, GEMIN4, GJA1, GLI2, GLI3, GLRA1, GLRB, GMPPB, GNPTAB, GORAB, GPC3, GPC4, GPHN, GSC, HACD1, HACE1,
HDAC4, HDAC8, HK1, HNRNPH1, HOXA11, HPRT1, HSPG2, IARS2, IFIH1, IL6ST, IPO8, ITGA7, KANSL1, KAT6B, KDM6A, KDM6B, KIF22, KLHL41, KMT2D, LARGE1, LETM1, LMNA, LMOD3, LONP1, LRP1,
LRP4, LTBP1, MACF1, MAD2L2, MAP3K20, MAP3K7, MASP1, MAU2, MBTPS2, MCTP2, MED16, MKKS, MYH3, MYH8, MYL2, NAA10, NEB, NFIX, NGLY1, NIPBL, NKX3-2, NODAL, NSD2, NSDHL, OBSL1,
OCRL, OSGEP, PAFAH1B1, PALB2, PHLDB1, PIEZO2, PIGL, PLCH1, PLOD1, POLR3B, POMT1, POMT2, PORCN, PPP2R5D, PRDM5, PTCH1, PTRH2, PUF60, PYCR1, PYCR2, RAD21, RAD51, RAD51C, RBM8A, RBMX,
RECQL4, RFWD3, RNU4ATAC, RNU5B-1, ROR2, RUNX2, RYR1, RYR3, SCN4A, SCYL2, SEC31A, SELENON, SF3B4, SHH, SHROOM4, SIL1, SIX1, SIX3, SKOR2, SLC12A2, SLC26A2, SLC2A10, SLC35A3, SLC6A5, SLC6A9,
SLX4, SMC1A, SMC3, SMO, SMOC1, SNRPB, SOX9, SPARC, STAG2, STIL, TBCD, TBX15, TELO2, TFE3, TGIF1, THRA, TNNT3, TONSL, TOR1A, TPM2, TPM3, TRIM33, TRIM8, TSHZ3, UBA2,
UBE2T, UBE3B, UNC13A, USP9X, VAC14, VIPAS39, VPS33B, WDR83OS, WNT5A, WNT7A, XRCC2, XYLT1, YWHAE, ZC4H2, ZIC2, ZIC3, ZMPSTE24, ZNF469
